# Neural Crest (NC) cell, Undefined

Organism: Homo sapiens
Source: CellMarker 2.0
Tissue: Undefined
Condition: normal

Marker genes (3):
- MPZ (myelin protein zero): experiment (PMID 34045434)
- SOX10 (SRY-box transcription factor 10): experiment (PMID 34045434)
- FOXD3 (forkhead box D3): experiment (PMID 34045434)

Papers: Actuation enhances patterning in human neural tube organoids. Nature communications 2021 (PMID 34045434)
